ZNF138 (zinc finger protein 138)
Homo sapiens, ChEA3 tissue library, urinary

Content: genes co-expressed with the factor in samples of this tissue

Co-expressed genes (300):
ZNF107, RBAK, ERI2, ZNF92, ZNF680, DCP2, KRR1, ZMYM1, ZBTB33, ZNF507, ZNF678, RPAP3, MRPS30, ARL5B, QSER1, MIS18BP1, ZNF146, SOCS4, CHML, GXYLT1, KIAA1586, PLEKHA8, NOL11, SYNCRIP, FEM1B,
TRMT5, PIBF1, ALG10B, PANK3, CCSAP, ZNF614, CCNT1, DCLRE1A, SIKE1, GPR180, SMAD5, MARCHF7, FIGNL1, RBM12, RAD54B, FBXO28, DICER1, PAPOLA, SUV39H2, NOC3L, ZNF260, ZNF726, PRPF40A, HEATR6, ZNF254,
SELENOI, TFAM, LIN28B, MSH6, ZFP62, GTF3C3, ZNF644, RLIM, DNM1L, NUP50, ALG6, IREB2, G2E3, PHF6, ZNF770, NUFIP2, ZNF616, RBM27, DIS3, ZNF721, THAP12, ARMCX5, BCLAF1, ERGIC2, WDR75,
RABEP1, JADE3, YOD1, NDC1, IQCB1, ZNF391, COIL, NEDD1, PPP1CC, HNRNPR, EXOC5, DUS4L, TDG, TOPBP1, AQR, ANKRD49, CCDC15, RNGTT, ABHD13, DBF4, ZBTB24, CNOT6, RAD1, C18orf54, PMS2,
CCNJ, DEPDC1, SRPK1, RINT1, ALKBH8, IDE, ZNF749, CCP110, DESI2, SLF1, TXLNG, U2SURP, R3HCC1L, USPL1, AMMECR1, MAP3K7, BRCC3, PABIR2, CCDC117, NHLRC2, RBM41, FANCM, PPAT, POLR1B, CAND1,
MTX3, LATS1, HAUS6, NUP58, WDR36, USP1, ZBED8L, FASTKD1, SMARCAD1, ZNF398, XRCC5, CDK1, CKAP2, KLHL23, USP45, ELMOD2, ARHGAP19, HS2ST1, SLC35B4, TTK, RARS2, XPO4, MBLAC2, BLM, TAF9B,
G3BP1, ITGB3BP, ZNF317, CILK1, RLIG1, ALG13, MASTL, RRP15, STAG2, NUP54, PSMD12, PHF3, PDK3, SCAF8, CPAP, ATF7IP, HLTF, CEP57L1, NUDT21, POLR2B, LIG3, DIMT1, SNRNP48, PRMT3, WDR3,
NUP205, TMEM170B, MSH2, ASF1A, ATAD1, RAD51AP1, DDIAS, DCTN4, PRIM1, SASS6, MTF2, ETAA1, HACD3, ZNF195, GPR63, BMI1, MAD2L1, LARP4, TEX10, RPL5P9, TGDS, PRKD3, CTB-78O21.1, MTMR7, EEF1AKMT2,
KIF2A, DNA2, PHTF2, TXNDC16, INTS7, RAD50, CENPF, ZFAND1, WDCP, MTREX, RMND5A, ZWILCH, NKRF, MTNAP1, RBM26, FANCB, PGGT1B, KIF20B, ZNF33A, ERCC6L, ZNF184, DHX15, TOP2A, SENP1, ZNF607,
FAM169A, N4BP2, MIS12, CCNC, EXO1, NAA25, ZUP1, USP37, ENAH, SCFD1, ZNF449, MRPL19, CTDSPL2, SMIM13, BEND4, FAM199X, TMPO, TASOR2, NCBP1, ZBTB26, ZNF420, ASNSD1, DSCC1, ANAPC1, PMS1,
PTPN11, ORC2, FASTKD2, GTF3C4, ZNF510, RBM12B, BRWD3, MAGOHB, LARS1, NFXL1, EIF1AX, MANEA, RP6-24A23.6, CUL4B, ATG5, PLK4, UTP20, VRK1, ORC5, KIF11, ZNF12, TCERG1, SEC23IP, AGK, EDRF1,
RPF2, RAD21, HEATR1, UTP23, OCRL, LBR, ATP11C, PRRC1, TNPO1, RIOK2, INTS8, ZNF181, XPOT, PDCD2, RIF1, CCDC43, TAF2, C6orf120, SPAST, DDX20, FAM20B, TMEM237, NEMP1, RPRD1A, RB1CC1
